Organism: Sus scrofa
Source: Gene Ontology annotations
Aspect: molecular function
Evidence codes: IEA electronic annotation

Genes annotated directly (1):
- IL12A (interleukin 12A): enables, IEA

GO term: interleukin-27 binding
Binding to interleukin-27.
Identifier: GO:0045513
Synonyms: IL-27 binding
Parent terms: is a interleukin-17 binding
